Organism: Schizosaccharomyces pombe
Source: PomBase single-locus phenotype annotations

Genes whose perturbation gives this phenotype (3):
- dam1 (DASH complex subunit Dam1): dam1delta (deletion, cell growth assay) PMID:16079915
- msy2 (MS ion channel protein 2): msy2delta (deletion, microscopy) PMID:40629316
- wis1 (mitogen-activated protein kinase kinase Wis1): wis1-AA (amino_acid_mutation, Not assayed or wild type, cell growth assay) PMID:9614178

Further genes annotated to more specific terms (121):
aah3 arp42 ask1 asp1 atb2 atf1 atm1 bch1 caf1 cdc25 cfr1 coq10 coq11 coq12 coq4 coq7 cph1 cyr1 cys11 dad2 dad5 dbp2 elp3 fic1 ftp105
gad8 gcn5 gcs1 git3 gpa2 gpd1 gyp1 hal4 hem25 hmt2 int6 kin1 lcf1 leu5 lvs1 mak2 mak3 met1 met10 mic19 mid1 mkh1 myo1 myp2 nem1
nhe1 nse5 ntu2 oma1 pab1 pal1 par1 pck1 pck2 pdt1 pek1 pho8 php5 pik3 pka1 pkd2 plb1 pmk1 pmp1 pmr1 ppb1 ppt1 ptc4 pyp1 pzh1
rad24 rav1 rav2 rga2 rgp1 ric1 rik1 ryh1 scs7 sds23 sec28 sep1 sgf29 sin1 skb5 ski2 snr1 sod2 spl1 SPOM_SPAC13C5.04 srk1 srp7 ssp1 sst2 ste20
sty1 sum2 tcb1 tcb3 tif308 tom70 tor1 trk1 trk2 trm141 trx1 trx2 vps17 vps29 vps35 vps5 vps66 wat1 yaf9 ypa2 ypt4

Phenotype: sensitive to osmotic stress
A cell phenotype observed in the vegetative growth phase of the life cycle in which cells show increased sensitivity to osmotic stress.
Identifier: FYPO:0000270
Synonyms: hypersensitive to osmotic stress; sensitive to osmotic stress during vegetative growth
Parent terms: is a sensitive to stress during vegetative growth
Child terms with annotated genes: sensitive to high osmolarity (17); sensitive to salt stress (114); sensitive to low osmolarity (4); sensitive to non-ionic osmotic stress (5)
